Organism: Homo sapiens
Source: Harmonizome dataset GO Biological Process Annotations 2015
Set type: biological process

Genes (16):
- CRLS1 (cardiolipin synthase 1)
- LPCAT1 (lysophosphatidylcholine acyltransferase 1)
- LPCAT4 (lysophosphatidylcholine acyltransferase 4)
- LPGAT1 (lysophosphatidylglycerol acyltransferase 1)
- PLA2G10 (phospholipase A2 group X)
- PLA2G12A (phospholipase A2 group XIIA)
- PLA2G1B (phospholipase A2 group IB)
- PLA2G2A (phospholipase A2 group IIA)
- PLA2G2D (phospholipase A2 group IID)
- PLA2G2E (phospholipase A2 group IIE)
- PLA2G2F (phospholipase A2 group IIF)
- PLA2G3 (phospholipase A2 group III)
- PLA2G4A (phospholipase A2 group IVA)
- PLA2G4D (phospholipase A2 group IVD)
- PLA2G4F (phospholipase A2 group IVF)
- PLA2G5 (phospholipase A2 group V)

Gene set: phosphatidylglycerol acyl-chain remodeling
Remodeling the acyl chains of phosphatidylglycerol, through sequential deacylation and re-acylation reactions, to generate phosphatidylglycerol containing different types of fatty acid acyl chains. (Gene Ontology, GO_0036148)
Link: http://amigo.geneontology.org/amigo/term/GO:0036148
